# SEC24C

Organism: Homo sapiens
Source: miEAA, miRTarBase mature

microRNAs (18):
- hsa-miR-203b-3p
- hsa-miR-4481
- hsa-miR-375-3p
- hsa-miR-335-5p
- hsa-miR-892b
- hsa-miR-759
- hsa-miR-6728-5p
- hsa-miR-222-3p
- hsa-miR-4769-5p
- hsa-miR-3670
- hsa-miR-6854-5p
- hsa-miR-4764-5p
- hsa-miR-4654
- hsa-miR-877-5p
- hsa-miR-4745-5p
- hsa-miR-615-3p
- hsa-miR-181b-5p
- hsa-miR-5187-5p
